FOXD4L3 (forkhead box D4 like 3)
Homo sapiens, ChEA3 tissue library, upper GI

Content: genes co-expressed with the factor in samples of this tissue

Co-expressed genes (300):
CYP4F27P, RP11-540B6.3, RP11-259P15.3, BDP1P, CBX1P1, CTB-60B18.17, PGAM1P4, FEM1AP4, RP11-1223D19.6, ME2P1, HNRNPA1P61, PGAM1P10, RP11-467L19.11, HNRNPA1P69, RPLP0P7, TOMM20P1, RP1-212G6.4, HSPA8P7, UBE2CP4, MRPL30P1, FAM220CP, RP11-552O4.2, HMGN1P35, CHTF8P1, AC005017.2,
RP11-367J7.4, RP11-447L10.1, PCGF7P, GAPDHP29, PDCL3P3, HNRNPA1P64, RP11-512M8.5, RP11-63E16.1, SEC11B, RP11-193H5.2, OR10AH1P, IMPDH1P4, CNN2P4, AK4P2, AC007919.18, RP11-736I10.2, ACTP1, ACTB, CTD-2290P7.1, ACTG1P4, CTB-60B18.15, HNRNPA1P11, ATP6V1E1P1, RP11-488L18.1, AC006026.9,
CTB-162E12.1, RP11-674E16.1, YWHAZP7, ACTG1P19, AF196972.4, GAPDHP46, GAPDHP20, CDK7P1, EEF1A1P2, RP11-326I11.1, STIP1P3, RP11-54F2.1, AC073310.4, SETSIP, ACTG1P23, HMGA1P1, HSPA8, SETP8, GAPDHP32, KRT8P18, SHC1P1, CYCSP45, BCRP7, SNX5P1, RP11-514P8.7,
HOXA10-HOXA9, CTD-2325A15.3, RP11-9L18.2, EIF4A1P4, SNRPGP2, HNRNPH1P2, RP11-405A12.1, DNAJA1P2, RAD23BP1, RP1-232L24.4, RP11-815J4.7, RPL7AP38, CGB5, GAPDHP58, HNRNPLP1, SNRPFP1, SUMO1P3, YWHAZP8, S100A11P1, KRT17P3, GAPDHP21, AC008069.2, WDR45BP1, FDPSP1, ANP32AP1,
RP11-956J14.2, RP11-1085N6.1, HNRNPABP1, STK24P1, HMGN2P32, RSU1P1, RP11-478B9.3, ZNF725P, VDAC3P1, HSPA8P11, FKBP1AP3, TEX13B, BTBD10P1, NUCLEOLIN, SIRPAP1, KRT8P20, ACTG1P15, EIF3LP1, RAB1C, EI24P2, ERHP1, SNX19P2, OR2AG2, RP11-447H19.1, HNRNPA1P63,
HMGN2P40, TUBB4BP7, SSU72L3, BCAR1P2, PSMC1P11, AHCYP4, HSPE1P8, HNRNPA1P38, ACTBP6, XRCC6P3, RPL13P, ACTBP2, HNRNPDP1, CCT5P2, PHB1P3, EIF4A1P5, RP11-730G20.2, CGB8, OLA1P1, RP11-92C4.4, HNRNPA3P12, DNAJA1P3, RPL7AP58, HNRNPA1P20, ASS1P9,
GNRHR2P1, KRT18P3, CCT6A, FOSL1, ACTBP14, KRT17P6, RP11-278L15.7, CLIC4P3, HSPA8P5, UBE2SP1, CTD-2345M20.2, RP11-494M8.1, RP1-241P17.4, EIF5AP3, SPHK1, PPATP1, SP3P, HNRNPCL4, CTD-2313D3.1, SLC7A5, HSPD1P5, CAV1, RP11-24C14.1, RP11-137N23.1, SSU72L2,
GNG13, RP11-575C1.1, RP11-134K13.2, ANP32D, RP11-104D3.2, RP11-757O6.4, RP4-734P14.4, RP11-244F12.1, HNRNPA1P32, CFL1P4, RP11-280O24.3, DDX11L16, ACTL8, EEF1A1P26, PSMD12P1, LAP3P2, EIF4A1P10, PKMP4, GAPDHP31, RP11-444K7.8, RP11-630I5.1, ALDOAP2, DDX50P2, CTC-512J14.7, SSU72P6,
ACTG1P11, ACTG1P2, CYCSP39, ACTR3P2, KRT8P13, RP11-40G16.1, KHSRPP1, PGAM1P12, EIF4A1P7, HNRNPA1P4, OR7E99P, GAPDHP69, HOXD13, YWHAEP5, VTI1BP2, RP11-286H14.4, HNRNPA1P31, RP11-697E2.7, PSME2P2, EEF1A1P42, GAPDHP61, VDAC1P3, AC111155.1, HNRNPA1P34, RP11-1378G18.1,
KRT8P9, PKMP5, MRPL3P1, CHCHD2P2, SMARCE1P3, TUBB1P1, VDAC1P1, MAPRE1P3, SSU72L6, GAPDHP28, KRT17, RP11-537H15.4, NDUFA5P12, PHB1P21, RP11-429H5.1, HSPD1, BTF3P11, RP11-325P15.1, CYCSP1, HMGN2P41, TUBB8P4, CTD-2503O16.3, RP11-317N8.4, KRT19P3, KLK9,
YWHAZP4, NECAB2, OSBPL9P2, AC009948.7, HNRNPA1P60, NRG1, CTD-2301A4.1, KRT8P7, TUBB2BP1, SETP14, CALM2P4, KRT16P5, EIF5AP4, DBF4P1, ACTBP8, RPLP0P11, USP17L23, XRCC6P5, RAD1P1, DUTP5, RP11-529F4.1, DDX21, RP11-361F15.5, CTB-147C22.3, YWHAZ,
PTHLH, EIF3IP1, RBMXP2, POTEF, MIX23P1, AL021546.6, RPL12P18, RP11-69M1.3, DKK1, SNRPEP3, FAM163B, PSMB11, CTD-2054N24.1, RPL7AP57, BTF3P2, AC112229.1, HNRNPA1P18, RP3-452M16.1, YWHAZP5, CTD-2244C20.1, GS1-257G1.1, RP11-438O11.1, FAM90A27P, GAPDHP55, ACTBP1
